Organism: Drosophila melanogaster
Source: FlyBase phenotype annotations (phenotypic class, or the anatomical structure affected)

Genes whose perturbation gives this phenotype (1):
- PIP82 (PIP82): PIP82<1bpΔ> PMID:32579558

Phenotype: photoreceptor cell R5 stalk
Any eye photoreceptor cell stalk (FBbt:00005883) that is part of some photoreceptor cell R5 (FBbt:00004221).
Identifier: FBbt:00005888
Parent terms: is a eye photoreceptor cell stalk; part of photoreceptor cell R5
